Organism: Homo sapiens
Source: Human Phenotype Ontology gene annotations

Genes with this phenotype in their diseases (2):
- HSPB8 (heat shock protein family B (small) member 8): myopathy, myofibrillar, 13, with rimmed vacuoles (OMIM:621078, 1/1)
- PTCRA (pre T cell antigen receptor alpha): immunodeficiency 126, susceptibility to (OMIM:620931, 1/1)

Phenotype: Impaired heel-walking ability
Difficulty or reduced ability to walk on heels. Heel-walking can be tested as a part of the neurological examination. Foot dorsal extension weakness leads to difficulties in walking on heels.
Identifier: HP:6000490
Parent terms: is a Gait disturbance
